Disease: Diamond-Blackfan anemia 10
Species: Rattus norvegicus
Database: Rat Genome Database disease ontology annotations
Description: A Diamond-Blackfan anemia that has material basis in heterozygous mutation in the RPS26 gene on chromosome 12q13.2.
Identifier: DOID:0111888
Synonyms: DBA10; RPS26-RELATED CONDITION; RPS26-related Diamond-Blackfan anemia
Parent terms: is a autosomal dominant disease; is a Diamond-Blackfan anemia
Evidence codes: ISO sequence orthology

Genes annotated directly (1):
- Rps26 (ribosomal protein S26): ISO from CTD; ISO from OMIM; ISO from ClinVar PMID:16199547
